Organism: Mus musculus
Source: Gene Ontology annotations
Aspect: biological process
Evidence codes: IEA electronic annotation; IMP mutant phenotype; ISO sequence orthology

Genes annotated directly (2):
- Ednrb (endothelin receptor type B): involved in, ISO; IEA
- Ptges (prostaglandin E synthase): involved in, IMP PMID:14566340

Further genes annotated to more specific terms (9):
Tnf, Ptgs2, Ccl5, Ccr5, Ptger3, Tnfsf11, Il1b, Tnfrsf11a, Cnr1

GO term: regulation of fever generation
Any process that modulates the rate or extent of fever generation.
Identifier: GO:0031620
Synonyms: regulation of pyrexia
Parent terms: is a regulation of acute inflammatory response; is a regulation of heat generation
Regulates: regulates fever generation
Child terms with annotated genes: positive regulation of fever generation (9)
